# hydrolase activity, acting on carbon-nitrogen (but not peptide) bonds

Organism: Nakaseomyces glabratus CBS 138
Source: Gene Ontology annotations
Aspect: molecular function
Evidence codes: IEA electronic annotation

Catalysis of the hydrolysis of any carbon-nitrogen bond, C-N, with the exception of peptide bonds.

Genes annotated directly (3):
- CAGL0C05555g: enables, IEA
- CAGL0D06490g: enables, IEA
- CAGL0E03432g: enables, IEA

Further genes annotated to more specific terms (14):
- CAGL0A00847g
- CAGL0G07425g
- CAGL0H02893g
- CAGL0H05599g
- CAGL0H07733g
- CAGL0J04598g
- CAGL0J05984g
- CAGL0J07062g
- CAGL0L05588g
- CAGL0M06347g
- HDA1 (histone deacetylase HDA1)
- HST1 (HST1)
- RIB1 (GTP cyclohydrolase II)
- RPD3 (histone deacetylase RPD3)

Identifier: GO:0016810
Parent terms: is a hydrolase activity
Child terms with annotated genes: hydrolase activity, acting on carbon-nitrogen (but not peptide) bonds, in linear amides (6); hydrolase activity, acting on carbon-nitrogen (but not peptide) bonds, in cyclic amides (1); hydrolase activity, acting on carbon-nitrogen (but not peptide) bonds, in linear amidines (1); hydrolase activity, acting on carbon-nitrogen (but not peptide) bonds, in cyclic amidines (4); deaminase activity (5)
